# GOBP_L_PHENYLALANINE_CATABOLIC_PROCESS

Organism: Homo sapiens
Source: MSigDB 2026.2.Hs, GO biological process

L-phenylalanine catabolic process

Members (7):
FAH, GSTZ1, HGD, HPD, IL4I1, PAH, TAT

Exact source: GO:0006559
